Organism: Homo sapiens
Source: Enrichr library lncHUB lncRNA Co-Expression
Set type: genes whose expression correlates most with the named gene across public RNA-seq samples
Resource: https://amp.pharm.mssm.edu/lnchub/

Genes (100):
CYLC2, MAPK8IP1, NAA38, CATSPER4, CCDC175, RNASEH2C, JUND, HMX1, GPR62, RNF208, ADGRL1, DEFB118, POLR2I, METRN, DNLZ, CORT, NFILZ, FGF22, PDZD7, RBMX2, NDUFA3, PROP1, ANTKMT, PTGDS, SCGB1D1,
EMX2, NICOL1, FAM90A1, TNNI3, MAFA, PINLYP, RPS27A, INAFM1, OR8K1, IMPG2, MEIS1, CAMTA1, ZFHX2, CCDC85B, FAM221B, SLC35G3, GOLGA6C, TRIR, MCMDC2, TEX54, SPATA3, RP9, SREK1IP1, TMA7, MED19,
ATP5F1D, BCL2L2-PABPN1, ZNF579, CLDN5, GOLGA8F, BRICD5, LKAAEAR1, SSBP3, PRRT1, SSBP4, MSANTD1, SIX3, PRSS37, TMEM221, PRAF2, TMEM271, PCNX2, OR2AT4, DAOA, TMEM160, KCNJ14, ZNF580, OR9Q1, FZD3, ELOB,
SLC35G4, FAM171A2, METTL26, FAM218A, TMEM225, CFAP210, DMWD, PCDHB1, ATP5MK, POLR2J, KIRREL3, FILIP1, NKX6-2, OR4K2, OR5W2, NFIC, HBQ1, BCL7C, SOBP, TAAR5, ZCRB1, ZNF358, SLC35G5, TMEM121, DKKL1

Set: KIRREL3-AS2
